FKTN (Homo sapiens): relations recorded in curated interaction databases

FKTN interacts with ADGRE4P (BioGRID) [PMID 33961781]; B4GAT1 (IntAct/BioGRID) [PMID 28514442]; CHRNA4 (BioGRID) [PMID 33961781]; CNBP (BioGRID) [PMID 21232131]; ESR2 (BioGRID) [PMID 29509190]; FKRP (IntAct) [PMID 29477842]; HLA-DPA1 (IntAct/BioGRID) [PMID 26186194, 28514442, 33961781]; HLA-DQA1 (BioGRID) [PMID 33961781]; RXYLT1 (IntAct/BioGRID) [PMID 28514442, 29477842, 33961781]; TGOLN2 (BioGRID) [PMID 35696571]; TMEM59 (BioGRID) [PMID 33961781].
FKTN is in a complex with FKRP (IntAct) [PMID 14681455, 29477842]; RXYLT1 (IntAct) [PMID 14681455, 29477842].